Organism: Homo sapiens
Source: Enrichr library Tissue Protein Expression from ProteomicsDB
Set type: proteins with high abundance in a cell line or tissue by mass spectrometry
Resource: https://www.proteomicsdb.org/

Genes (301):
ABCA13, ABHD1, ACBD5, ACP5, ACTL7B, ADCK5, ADCY5, ADGRG4, ADIPOR2, ADTRP, AIFM2, AKAP11, AMD1, ANGPTL4, APOL6, ARK2C, ARMCX6, ARR3, ARTN, ASB6, ATAD2B, ATMIN, BAIAP2L2, BBS9, BEND7,
BEST1, BEX4, BIK, BMAL2, BNIP2, BTG2, BTN2A2, C16orf95, C1orf216, C21orf58, C5orf63, C8orf76, CA14, CADM2, CCNB2, CCNL2, CCT6B, CDK2AP1, CEP41, CEP55, CEP72, CFAP298, CFAP90, CIB2, CIMAP1D,
CMKLR2, CMTM3, CNTNAP3, COBLL1, COPS9, CREB3, CTAG2, CUBN, CXCR3, CYP21A2, DAGLA, DCT, DDX11, DESI1, DGCR6L, DMRTA1, DMXL2, DNA2, DNAJC9-AS1, DONSON, DPH1, DTX1, DUSP18, EFHB, EFNA4,
EID2B, ELOVL2, EMX1, ENTR1, ERCC6L2-AS1, ERICH1, ESRRA, EYA3, FABP7, FAM216A, FAM32A, FCRLA, FLT1, GAB4, GABBR1, GATA6, GNAT1, GPR143, GPR75, GRIK1, GRINA, GTF2H2, HAUS8, HCRTR1, HEMK2,
HERC2, HOXB7, HOXC12, HOXD4, HSF2, HSFX1, HTR7, IFFO2, IL1RAP, INO80E, IRX3, JKAMP, KCNJ11, KCTD15, KCTD16, KHDRBS3, KIAA0513, KLF10, KLF15, KLHL2, KLK1, LAMA2, LETMD1, LINC00472, LINC00479,
LINC01545, LINC02817, LINC03040, LMO1, LMX1B, LRRC34, LRRC37B, LRRC70, LRRC8D, LSM14B, LUZP4, LYG2, LZTS1, MAFF, MAGEA1, MAGEA3, MAGEA6, MAGEB10, MAGEB17, MAGEB6, MAK, MAP2, MAPK10, MARK4, MAT1A,
MICA, MID1, MINDY4B, MKX, MLANA, MLF2, MMD2, MOV10L1, MREG, MRPL20, MSH4, MYCBP2, MYH15, NCKAP5, NDE1, NEK5, NFATC2IP, NLGN2, NLRP1, NOB1, NPBWR2, NXPH4, NYAP1, OLIG2, OPRD1,
OR2B2, OR52E4, OR56A5, OR5F1, OR6T1, OR7D4, PACC1, PADI6, PBRM1, PCDHAC2, PCDHGA7, PDSS1, PEX5, PFN3, PHLDA2, PIEZO2, PIK3C2B, PKD1L2, PLEKHA5, PLPP2, PLPP7, PNLIPRP3, POLD3, POLR2M, POLR3H,
PRLH, PRRG1, PTCHD1, RAB28, RAB38, RBM45, RETREG2, RGS7, RIPK3, RIT2, RLN3, RNF103, RNF113A, RNF223, RNF25, SCLT1, SCN2B, SCN9A, SDHAF3, SERHL, SH2D6, SIGLEC10, SIRT6, SKI, SKIL,
SLC25A2, SLC25A41, SLC25A46, SLC35D2, SLC39A1, SLC6A6, SLX9, SNAI2, SNAPC2, SNRNP27, SNX30, SPPL3, SS18, ST3GAL4, ST3GAL6, STK25, STRA13, SYCP2, SYNGAP1, SYNPR, TAAR2, TAF5, TAF8, TBC1D16, TBC1D22A,
TBC1D7, TBPL1, TBR1, TCEAL4, TCERG1L, TCP10L2, TIMM23B, TMCO4, TMEM163, TMEM185B, TMEM51-AS2, TMEM95, TNFRSF10B, TNFRSF11A, TNFRSF25, TOX, TPX2, TRAF3IP2, TRBV12-3, TRIL, TRIM16L, TRIM45, TRIM6, TRMT2A, TTL,
UBE2J2, UBE2U, UXS1, WDR19, WIPF1, ZFYVE1, ZMYM5, ZNF134, ZNF292, ZNF30, ZNF302, ZNF324, ZNF324B, ZNF404, ZNF425, ZNF500, ZNF567, ZNF620, ZNF622, ZNF627, ZNF71, ZNF736, ZNF74, ZNF76, ZNF879,
ZSCAN22

Gene set: MDA-MB-435 cell
